SB 415286 CTD 00003863
Homo sapiens, Enrichr library DSigDB

Set type: genes related to a drug: targets, kinase assay hits, perturbation signatures and literature links
Resource: http://tanlab.ucdenver.edu/DSigDB/DSigDBv1.0/

Genes (40):
- ALDH1A1 (aldehyde dehydrogenase 1 family member A1)
- BAZ2B (bromodomain adjacent to zinc finger domain 2B)
- CASP8 (caspase 8)
- CBX1 (chromobox 1)
- CCND1 (cyclin D1)
- CDK5 (cyclin dependent kinase 5)
- CDK5R1 (cyclin dependent kinase 5 regulatory subunit 1)
- CREB1 (cAMP responsive element binding protein 1)
- CYP1A2 (cytochrome P450 family 1 subfamily A member 2)
- CYP3A4 (cytochrome P450 family 3 subfamily A member 4)
- DRD1 (dopamine receptor D1)
- EHMT2 (euchromatic histone lysine methyltransferase 2)
- EIF4H (eukaryotic translation initiation factor 4H)
- FAS (Fas cell surface death receptor)
- FEN1 (flap structure-specific endonuclease 1)
- GALR3 (galanin receptor 3)
- GFER (growth factor, augmenter of liver regeneration)
- GLS (glutaminase)
- GSK3A (glycogen synthase kinase 3 alpha)
- GSK3B (glycogen synthase kinase 3 beta)
- GSTO1 (glutathione S-transferase omega 1)
- GYS1 (glycogen synthase 1)
- HIF1A (hypoxia inducible factor 1 subunit alpha)
- HSD17B10 (hydroxysteroid 17-beta dehydrogenase 10)
- HTT (huntingtin)
- MAPT (microtubule associated protein tau)
- MCL1 (MCL1 apoptosis regulator, BCL2 family member)
- MPHOSPH8 (M-phase phosphoprotein 8)
- PABPC1 (poly(A) binding protein cytoplasmic 1)
- PADI4 (peptidyl arginine deiminase 4)
- PLA2G7 (phospholipase A2 group VII)
- POLB (DNA polymerase beta)
- POLI (DNA polymerase iota)
- POLK (DNA polymerase kappa)
- PSIP1 (PC4 and SRSF1 interacting protein 1)
- RGS4 (regulator of G protein signaling 4)
- RPS6KB1 (ribosomal protein S6 kinase B1)
- TDP1 (tyrosyl-DNA phosphodiesterase 1)
- TRA (T cell receptor alpha locus)
- VDR (vitamin D receptor)
